# Carotid Artery Diseases

Organism: Homo sapiens
Source: DisGeNET, curated associations
Class: Disease or Syndrome

Associated genes (11):
- APOE (apolipoprotein E): score 0.34; CTD; 1 papers
- CCL2 (C-C motif chemokine ligand 2): score 0.33; CTD; 1 papers
- GSTP1 (glutathione S-transferase pi 1): score 0.31; CTD; 1 papers
- HMOX1 (heme oxygenase 1): score 0.31; CTD; 1 papers
- TP53 (tumor protein p53): score 0.31; CTD; 1 papers
- AGT (angiotensinogen): score 0.30; CTD; 1 papers
- FASLG (Fas ligand): score 0.30; CTD; 1 papers
- PLAU (plasminogen activator, urokinase): score 0.30; CTD; 1 papers
- PODXL (podocalyxin like): score 0.30; CTD; 1 papers
- CD163 (CD163 molecule): score 0.30; CTD; 1 papers
- MRAS (muscle RAS oncogene homolog): score 0.30; CTD; 1 papers

UMLS: C0007273
